Organism: Mus musculus
Source: Mouse Genome Informatics, Mammalian Phenotype annotations of single-gene genotypes

Genes whose perturbation gives this phenotype (33):
- Abca1 (ATP-binding cassette, sub-family A member 1): Abca1<tm1Wpfl>/Abca1<tm1Wpfl> PMID:10980140
- Adcyap1 (adenylate cyclase activating polypeptide 1): Adcyap1<tm1Nms>/Adcyap1<tm1Nms> PMID:17945412
- Afp (alpha fetoprotein): Afp<tm2Ibmm>/Afp<tm2Ibmm> PMID:12297623; Afp<tm1Ibmm>/Afp<tm1Ibmm> PMID:12297623
- Akr1b7 (aldo-keto reductase family 1, member B7): Akr1b7<tm1.1Fth>/Akr1b7<tm1.1Fth> PMID:17641092
- Bmal1 (basic helix-loop-helix ARNT like 1): Bmal1<tm1Bra>/Bmal1<tm1Bra> PMID:19056819
- Cdk4 (cyclin dependent kinase 4): Cdk4<tm1Bbd>/Cdk4<tm1Bbd> PMID:10319860
- Clock (clock circadian regulator): Clock<m1Jt>/Clock<m1Jt> PMID:15296754
- Cnr1 (cannabinoid receptor 1): Cnr1<tm1Zim>/Cnr1<tm1Zim> PMID:18833324
- Crybb2 (crystallin, beta B2): Crybb2<tm1Itl>/Crybb2<tm1Itl> PMID:25245288
- Csf2 (colony stimulating factor 2 (granulocyte-macrophage)): Csf2<tm1Ard>/Csf2<tm1Ard> PMID:10684813
- Ddr2 (discoidin domain receptor family, member 2): Ddr2<slie>/Ddr2<slie> PMID:18483174
- Edn2 (endothelin 2): Edn2<tm1Ywa>/Edn2<tm1Ywa> PMID:24763822
- Esr1 (estrogen receptor 1 (alpha)): Esr1<tm1.1Lja>/Esr1<+> PMID:12351685; Esr1<tm1.1Ics>/Esr1<tm1.1Ics> PMID:24371309
- Fshb (follicle stimulating hormone beta): Fshb<tm1Zuk>/Fshb<tm1Zuk> PMID:9020850
- Fshr (follicle stimulating hormone receptor): Fshr<tm1Saco>/Fshr<+> PMID:11089565; Fshr<tm1Saco>/Fshr<tm1Saco> PMID:11089565; Fshr<tm1Saco>/Fshr<+> PMID:12193578
- Fzd4 (frizzled class receptor 4): Fzd4<tm1Nat>/Fzd4<tm1Nat> PMID:16093361
- Gnrhr (gonadotropin releasing hormone receptor): Gnrhr<hh>/Gnrhr<hh> PMID:15625238; Gnrhr<Gt(181A6)Cmhd>/Gnrhr<Gt(181A6)Cmhd> PMID:20068010
- Inhba (inhibin beta-A): Inhba<tm1Zuk>/Inhba<tm2Zuk> PMID:10932194
- Irs2 (insulin receptor substrate 2): Irs2<tm1Mfw>/Irs2<tm1Mfw> PMID:11014193
- Kpna1 (karyopherin subunit alpha 1): Kpna1<tm1.2Yyo>/Kpna1<tm1.2Yyo> PMID:21371262
- Lhb (luteinizing hormone beta): Lhb<tm1Kmr>/Lhb<tm1Kmr> PMID:15569941
- Lhcgr (luteinizing hormone/choriogonadotropin receptor): Lhcgr<tm1Zmlei>/Lhcgr<tm1Zmlei> PMID:11145749
- Mark2 (MAP/microtubule affinity regulating kinase 2): Mark2<Gt(pSABetageo)38Bss>/Mark2<Gt(pSABetageo)38Bss> PMID:10491259
- Mirc33: Mirc33<em1Smoc>/Mirc33<em1Smoc> PMID:34135859
- Nr2c2 (nuclear receptor subfamily 2, group C, member 2): Nr2c2<tm1Chc>/Nr2c2<tm1Chc> PMID:18174360
- Nr2f2 (nuclear receptor subfamily 2, group F, member 2): Nr2f2<tm1Tsa>/Nr2f2<+> PMID:15890675
- Nr5a2 (nuclear receptor subfamily 5, group A, member 2): Nr5a2<tm1Bel>/Nr5a2<+> PMID:17409375
- Pappa (pregnancy-associated plasma protein A): Pappa<tm1Cac>/Pappa<tm1Cac> PMID:20130263
- Por (cytochrome p450 oxidoreductase): Por<tm2Ding>/Por<tm2Ding> PMID:15328377
- Prlr (prolactin receptor): Prlr<tm1Cnp>/Prlr<tm1Cnp> PMID:9886812
- Rbms1 (RNA binding motif, single stranded interacting protein 1): Rbms1<tm1Hiro>/Rbms1<tm1Hiro> PMID:11737267
- Timp1 (tissue inhibitor of metalloproteinase 1): Timp1<tm1Pds>/Timp1<tm1Pds> PMID:10952938
- Tshr (thyroid stimulating hormone receptor): Tshr<hyt>/Tshr<hyt> PMID:11690529

Phenotype: decreased circulating progesterone level
reduced blood concentration of the antiestrogenic steroid released by the corpus luteum that stimulates the uterus to prepare for pregnancy
Identifier: MP:0005185
Synonyms: reduced circulating progesterone level
Parent terms: is a abnormal circulating progesterone level; is a decreased circulating hormone level
